TRRUST Transcription Factors 2019
Organism: Mus musculus
Source: Enrichr
Each entry lists curated targets of a transcription factor.

ISL1 mouse: Mef2c, Arx, Fgf10, Msx1, Tbx5, Pou4f2, Pbx1
JUND mouse: Il11, Gcm2, Jun, Mmp2, Ccl5, Tcirg1, Ccn1
KAT5 mouse: Col2a1, Nppa, Trp53, Sox9, Pax6, Tpt1
KCNIP3 mouse: Hrk, Cacna1c, Tnfaip3, Fos, Ndor1, Pdyn, Grin1, Slc8a3
KLF3 mouse: Klf8, Acta1, Ckm, Hbb-y, Six4, Hbb-bh1
LHX2 mouse: Rig1, Rarres2, Rax, Cga, Or8a1, Tshb, Robo2
LMX1B mouse: Tph2, Fgf8, Nphs2, Fev, Wnt1, Pax2
MAF mouse: Maf, Il4, Ccnd2, Pdx1, Trp53, Gcg, Cryab, Cryaa
MAX mouse: Atxn3, Ccnb1, Cebpd, Cad, Odc1, Bax, Trp53
MEF2A mouse: Mef2a, Dpf3, Nrf1, Slc2a4, Ppargc1a, Cox6a1, Mmp10
MEIS1 mouse: Krt19, Flt3, Myog, Ptch1, Pax6, Pf4, Tgfbr2
MEIS2 mouse: Egr2, Krt19, Cdkn2b, Cdh1, Pax6, Tgfbr2
MTA1 mouse: Rnf144a, Cdkn1a, Rrm2b, Six3, Pax5, Pten, Timp2, Clock
MTF1 mouse: Slc39a10, Ep300, Mt1, Selenow, Dnmt1, Pgf
MYF6 mouse: Des, Rb1, Ccnd3, Cdkn1a, Myog, Ampd1, Trp73, Reck
NEUROG2 mouse: Epha5, Eomes, Sema3c, Dll3, Neurod1, Rnd2
NEUROG3 mouse: Atoh8, Insm1, Pax4, Insm2, Vsx2, Neurod1
NR3C2 mouse: Tns1, Rasl12, Tsc22d3, Scnn1a, Mllt3, Fkbp5, Sgk1
NUPR1 mouse: Ccna2, Tcf19, Paxip1, Ep300, Hmox1, Gcg
ONECUT1 mouse: Foxa2, G6pc1, Onecut3, Foxf1, Slc2a2, Pdx1, Mafa, Neurog3
OTX2 mouse: Fgf15, Tyrp1, Nkx2-2, Crx, Tyr, Gnrh1
PAX7 mouse: Nfix, Id3, Myod1, Ets1, Pax3, Myf5
PITX1 mouse: Tbx1, Lhb, Tert, Fshb, Barx1, Tbx4
PITX3 mouse: Foxe3, Aldh1a1, En1, Bdnf, Slc6a3, Slc18a2
PLAG1 mouse: Egr1, Fas, Nkx3-1, Trp53, Tnfrsf10b, Igf2
POU1F1 mouse: Gh, Ghr, Neurod4, C1qtnf3, Trh, Prl, Tshb
POU3F1 mouse: Egr2, Mpz, Mbp, Otx2, Myf5, Loricrin
POU4F1 mouse: Cdkn1a, Syt1, Bcl2l1, Bcl2, Bax, Pmaip1, Pou4f2, Runx3
RBL1 mouse: Mycn, Myc, Alpl, Hes1, Fgf2, Mybl2
RELB mouse: Trgc1, Myb, Ccnd1, Myc, Hes1, Birc2
RFX5 mouse: H2-Ea, H2-Eb1, H2-DMa, H2-DMb1, H2-Oa, H2-Ob, H2-Aa, H2-Ab1
RFXANK mouse: H2-Ea, H2-Eb1, H2-DMa, H2-DMb1, H2-Oa, H2-Ob, H2-Aa, H2-Ab1
RFXAP mouse: H2-Ea, H2-Eb1, H2-DMa, H2-DMb1, H2-Oa, H2-Ob, H2-Aa, H2-Ab1
RNF2 mouse: Sox2, Zfp42, Scnn1a, Trp63, Hoxb4, Hoxb8, Fezf2, Hoxb6
RUNX3 mouse: Cldn7, Cd4, Itgae, Slc22a17, Ifng, Thbs1, Ccr7, Pirb
SATB1 mouse: Il4, Spi1, Cr2, Bcl2, Nes, Nanog
SIN3A mouse: Cebpb, Sp3, Map4, Rest, Star, Nos2, Smarca4
SMAD7 mouse: Tgfb1, Col1a2, Smad3, Nfkbia, Glb1, Met, Tnfsf13b, Vegfa
SOX4 mouse: Spi1, Cald1, Mecom, Ctnnb1, Tcf4, Ezh2
SOX5 mouse: Nfkbib, Pthlh, Catsper1, Spag6, Ifi204, Sox10
